Organism: Schizosaccharomyces pombe
Source: PomBase single-locus phenotype annotations

Genes whose perturbation gives this phenotype (3):
- nsk1 (Clp1-interacting, microtubule plus-end binding Nsk1): nsk1delta (deletion, microscopy) PMID:40406582
- nse1 (Smc5-6 complex ubiquitin-protein ligase E3 subunit Nse1): nse1-1 (unknown, Not assayed or wild type, microscopy) PMID:18667531
- clp1 (Cdc14 family protein phosphatase Clp1): clp1delta (deletion, microscopy) PMID:17032733

Phenotype: normal mitotic rDNA separation
A cellular process phenotype in which mitotic sister chromatid separation is normal (i.e. indistinguishable from wild type) in regions containing ribosomal DNA (rDNA). Mitotic sister chromatid separation is the process in which sister chromatids are physically detached from each other during mitosis.
Identifier: FYPO:0004329
Synonyms: normal mitotic chromosome separation at rDNA; normal mitotic rDNA separation during vegetative growth; normal mitotic ribosomal DNA separation; normal mitotic sister chromatid separation at rDNA
Parent terms: is a normal mitotic sister chromatid separation
